OR3A1 (Homo sapiens): relations recorded in curated interaction databases

OR3A1 interacts with ALDH1A2 (BioGRID) [PMID 33961781]; CAND1 (BioGRID) [PMID 21145461]; EWSR1 (BioGRID) [PMID 24999758]; MPDZ (IntAct) [PMID 19909339]; TCP10L2 (BioGRID) [PMID 33961781]; TCP10L3 (BioGRID) [PMID 33961781]; TFAP4 (BioGRID) [PMID 19505873].